RNA polymerase III transcription regulatory region sequence-specific DNA binding
Mus musculus, Gene Ontology annotations

Binding to a DNA region that controls the transcription of a gene by RNA polymerase III. Binding may occur as a sequence specific interaction or as an interaction observed only once a factor has been recruited to the DNA by other factors.

Identifier: GO:0001016
Parent terms: is a transcription cis-regulatory region binding
Child terms with annotated genes: RNA polymerase III cis-regulatory region sequence-specific DNA binding (8)
Aspect: molecular function
Evidence codes: IEA electronic annotation; ISO sequence orthology

Genes annotated directly (1):
- Prdx5 (peroxiredoxin 5): enables, IEA; ISO

Further genes annotated to more specific terms (8):
- Bdp1 (B double prime 1, subunit of RNA polymerase III transcription initiation factor IIIB)
- Brf1 (BRF1, RNA polymerase III transcription initiation factor 90 kDa subunit)
- Brf2 (BRF2, RNA polymerase III transcription initiation factor 50kDa subunit)
- Snapc4 (small nuclear RNA activating complex, polypeptide 4)
- Snapc3 (small nuclear RNA activating complex, polypeptide 3)
- Gtf3c2 (general transcription factor IIIC, polypeptide 2, beta)
- Mtor (mechanistic target of rapamycin kinase)
- Maf1 (MAF1 homolog, negative regulator of RNA polymerase III)
